# Rfx1 (regulatory factor X, 1 (influences HLA class II expression)) (part 2 of 4)

Organism: Mus musculus
Source: TFLink, small- and large-scale evidence

Targets, continued:
E130116L18Rik, E130208F15Rik, E230025N22Rik, E2f1, E2f2, E2f3, E2f4, E2f5, E2f6, E2f7, E2f8, E4f1, Eaf1, Eaf2, Eapp, Ears2, Ebag9, Ebf1, Ebf2, Ebf4, Ebna1bp2, Ebp, Ebpl, Ecd, Ece1,
Ece2, Ech1, Echdc1, Echdc2, Echdc3, Echs1, Eci1, Eci2, Eci3, Ecpas, Ecrg4, Ecsit, Ect2, Ect2l, Edar, Edaradd, Edc3, Edc4, Edem1, Edem2, Edem3, Edf1, Edil3, Edn1, Edn3,
Ednrb, Edrf1, Eea1, Eed, Eef1a1, Eef1akmt1, Eef1akmt2, Eef1akmt3, Eef1akmt4, Eef1b2, Eef1d, Eef1e1, Eef1g, Eef2, Eef2k, Eef2kmt, Eefsec, Eeig1, Eeig2, Eepd1, Efcab11, Efcab12, Efcab14, Efcab3, Efcab6,
Efcab7, Efcab8, Efcc1, Efemp2, Efhb, Efhc1, Efhc2, Efhd2, Efl1, Efna1, Efna3, Efna4, Efna5, Efnb1, Efnb2, Efr3a, Efr3b, Eftud2, Egf, Egfem1, Egfl6, Egfl7, Egfl8, Egflam, Egfr,
Egln1, Egln2, Egln3, Egr1, Egr2, Egr3, Egr4, Ehbp1, Ehbp1l1, Ehd1, Ehd2, Ehd3, Ehd4, Ehf, Ehhadh, Ehmt1, Ehmt2, Ei24, Eid1, Eid2, Eid2b, Eif1, Eif1a, Eif1ad, Eif1ax,
Eif1b, Eif2a, Eif2ak1, Eif2ak2, Eif2ak3, Eif2ak4, Eif2b1, Eif2b2, Eif2b3, Eif2b4, Eif2b5, Eif2d, Eif2s1, Eif2s2, Eif2s3x, Eif2s3y, Eif3a, Eif3b, Eif3c, Eif3d, Eif3e, Eif3f, Eif3g, Eif3h, Eif3i,
Eif3j1, Eif3k, Eif3l, Eif3m, Eif4a1, Eif4a2, Eif4a3, Eif4b, Eif4e, Eif4e2, Eif4e3, Eif4ebp1, Eif4ebp2, Eif4enif1, Eif4g1, Eif4g2, Eif4g3, Eif4h, Eif5, Eif5a, Eif5a2, Eif5b, Eif6, Eipr1, Elac2,
Elapor1, Elapor2, Elavl1, Elavl2, Elavl4, Elf1, Elf2, Elf3, Elf4, Elf5, Elfn1, Elfn2, Elk1, Elk3, Elk4, Ell, Ell2, Elmo1, Elmo2, Elmo3, Elmod1, Elmod2, Elmod3, Eln, Eloa,
Elob, Eloc, Elof1, Elovl1, Elovl2, Elovl3, Elovl4, Elovl5, Elovl7, Elp1, Elp2, Elp3, Elp4, Elp5, Elp6, Emc1, Emc10, Emc2, Emc3, Emc4, Emc6, Emc7, Emc8, Emc9, Emd,
Eme1, Eme2, Emg1, Emid1, Emilin1, Emilin2, Eml1, Eml2, Eml4, Eml5, Eml6, Emp1, Emp2, Emsy, Emx1, Emx2, En1, En2, Enah, Enc1, Endod1, Endog, Endov, Eng, Engase,
Enkd1, Enkur, Eno1, Eno2, Eno3, Eno4, Enoph1, Enox1, Enox2, Enpp2, Enpp4, Enpp5, Enpp6, Ensa, Entpd1, Entpd2, Entpd3, Entpd5, Entpd6, Entpd7, Entpd8, Entr1, Entrep1, Entrep2, Entrep3,
Eny2, Eogt, Eomes, Ep300, Ep400, Epas1, Epb41, Epb41l1, Epb41l2, Epb41l3, Epb41l4a, Epb41l4b, Epb41l5, Epb42, Epc1, Epc2, Epdr1, Epg5, Epha1, Epha10, Epha2, Epha3, Epha4, Epha5, Epha6,
Epha7, Epha8, Ephb2, Ephb3, Ephb4, Ephx1, Ephx2, Ephx4, Epm2a, Epm2aip1, Epn1, Epn2, Epn3, Epo, Epop, Epor, Eprs1, Eps15, Eps15l1, Eps8, Eps8l2, Eral1, Eras, Erbb2, Erbb3,
Erbb4, Erbin, Erc1, Erc2, Ercc1, Ercc2, Ercc3, Ercc4, Ercc5, Ercc6, Ercc6l, Ercc6l2, Ercc8, Ereg, Erfe, Erg28, Ergic1, Ergic2, Ergic3, Erh, Eri1, Eri2, Eri3, Erich1, Erich2,
Erich3, Erich6, Erich6b, Erlec1, Erlin1, Erlin2, Ermp1, Ern1, Ern2, Ero1a, Ero1b, Erp29, Erp44, Errfi1, Esam, Esco1, Esco2, Esd, Esf1, Espl1, Espn, Esr1, Esr2, Esrp1, Esrp2,
Esrra, Esrrb, Esrrg, Ess2, Esyt1, Esyt2, Esyt3, Etaa1, Etf1, Etfa, Etfb, Etfbkmt, Etfdh, Etfrf1, Ethe1, Etl4, Etnk1, Etnk2, Ets1, Ets2, Etv1, Etv3, Etv4, Etv5, Etv6,
Eva1a, Eva1b, Eva1c, Evc, Evc2, Evi5, Evi5l, Evl, Evpl, Ewsr1, Exd1, Exd2, Exo1, Exo5, Exoc1, Exoc2, Exoc3, Exoc4, Exoc5, Exoc6, Exoc6b, Exoc7, Exoc8, Exosc1, Exosc2,
Exosc3, Exosc4, Exosc5, Exosc7, Exosc8, Exosc9, Exph5, Ext1, Ext2, Extl1, Extl2, Extl3, Eya1, Eya3, Ezh1, Ezh2, Ezr, F10, F11r, F2r, F2rl1, F3, F7, F8, F830045P16Rik,
F8a, Fa2h, Faah, Faap100, Faap20, Faap24, Fabp5, Fabp7, Fadd, Fads1, Fads2, Fads2b, Fads3, Fads6, Faf1, Faf2, Fah, Fahd1, Fahd2a, Faim, Fam107a, Fam107b, Fam110a, Fam110b, Fam110c,
Fam110d, Fam111a, Fam114a1, Fam114a2, Fam117a, Fam117b, Fam120a, Fam120b, Fam124a, Fam131a, Fam131b, Fam131c, Fam133b, Fam135a, Fam135b, Fam13a, Fam13c, Fam149a, Fam149b, Fam151a, Fam151b, Fam161a, Fam161b, Fam162a, Fam163b,
Fam167a, Fam168a, Fam168b, Fam169b, Fam170b, Fam171a1, Fam171b, Fam174a, Fam174b, Fam174c, Fam181a, Fam181b, Fam184a, Fam185a, Fam186a, Fam187a, Fam187b, Fam193a, Fam193b, Fam199x, Fam204a, Fam20a, Fam20b, Fam20c, Fam216a,
Fam217b, Fam219a, Fam219b, Fam220a, Fam221a, Fam221b, Fam222a, Fam222b, Fam227a, Fam227b, Fam228a, Fam229b, Fam234a, Fam234b, Fam241b, Fam32a, Fam3a, Fam3c, Fam43a, Fam43b, Fam47e, Fam50a, Fam53a, Fam53b, Fam53c,
Fam72a, Fam76a, Fam76b, Fam78a, Fam78b, Fam81a, Fam89a, Fam89b, Fam8a1, Fam90a1b, Fam91a1, Fam98a, Fam98b, Fam98c, Fan1, Fanca, Fancb, Fancc, Fancd2, Fancd2os, Fance, Fancf, Fancg, Fanci, Fancm,
Fank1, Fap, Far1, Far2, Farp2, Farsa, Farsb, Fas, Fasn, Fastk, Fastkd1, Fastkd2, Fastkd3, Fastkd5, Fat1, Fat4, Fau, Faxc, Fbf1, Fbh1, Fbl, Fbln1, Fbn1, Fbn2, Fbrsl1,
Fbxl12, Fbxl13, Fbxl14, Fbxl15, Fbxl16, Fbxl17, Fbxl18, Fbxl19, Fbxl2, Fbxl20, Fbxl21, Fbxl3, Fbxl5, Fbxl6, Fbxl7, Fbxl8, Fbxl9, Fbxo10, Fbxo11, Fbxo16, Fbxo17, Fbxo2, Fbxo21, Fbxo22, Fbxo24,
Fbxo25, Fbxo27, Fbxo28, Fbxo3, Fbxo30, Fbxo31, Fbxo32, Fbxo33, Fbxo34, Fbxo36, Fbxo38, Fbxo4, Fbxo41, Fbxo42, Fbxo43, Fbxo44, Fbxo45, Fbxo46, Fbxo47, Fbxo48, Fbxo5, Fbxo6, Fbxo7, Fbxo8, Fbxo9,
Fbxw11, Fbxw2, Fbxw4, Fbxw5, Fbxw7, Fbxw8, Fbxw9, Fcf1, Fcgr2b, Fcho1, Fcho2, Fchsd1, Fchsd2, Fcmr, Fcor, Fcsk, Fdft1, Fdps, Fdx2, Fdxacb1, Fdxr, Fech, Fem1a, Fem1al, Fem1b,
Fen1, Fer, Fermt2, Ferry3, Fetub, Fev, Fez1, Fez2, Fezf1, Fezf2, Ffar1, Ffar2, Ffar4, Fga, Fgd1, Fgd2, Fgd3, Fgd4, Fgd5, Fgd6, Fgf1, Fgf10, Fgf11, Fgf12, Fgf13,
Fgf14, Fgf15, Fgf16, Fgf18, Fgf2, Fgf20, Fgf5, Fgf7, Fgf9, Fgfr1, Fgfr1op2, Fgfr2, Fgfr3, Fgfrl1, Fggy, Fgl2, Fgr, Fh1, Fhad1, Fhdc1, Fhip1a, Fhip1b, Fhip2a, Fhip2b, Fhit,
Fhl1, Fhl2, Fhl3, Fhl4, Fhod1, Fhod3, Fibcd1, Fibin, Fibp, Ficd, Fig4, Figla, Fign, Fignl1, Filip1, Filip1l, Fimp1, Fip1l1, Fis1, Fitm1, Fitm2, Fiz1, Fkbp10, Fkbp11, Fkbp14,
Fkbp15, Fkbp1a, Fkbp2, Fkbp3, Fkbp4, Fkbp5, Fkbp6, Fkbp7, Fkbp8, Fkbp9, Fkbpl, Fkrp, Fktn, Flad1, Flcn, Flg2, Fli1, Flii, Flna, Flnb, Flot1, Flot2, Flrt1, Flrt3, Flt1,
Flt3, Flt3l, Flvcr2, Flywch1, Flywch2, Fmc1, Fmn1, Fmn2, Fmnl1, Fmnl3, Fmo1, Fmo4, Fmo5, Fmr1, Fn1, Fn3k, Fn3krp, Fnbp1, Fnbp1l, Fnbp4, Fndc1, Fndc10, Fndc11, Fndc3a, Fndc3b,
Fndc3c1, Fndc4, Fndc7, Fndc9, Fnip1, Fnip2, Fnta, Fntb, Focad, Folh1, Folr1, Fos, Fosb, Fosl1, Fosl2, Foxa2, Foxa3, Foxc1, Foxc2, Foxd1, Foxd2, Foxf1, Foxf2, Foxg1, Foxi2,
Foxi3, Foxj1, Foxj2, Foxj3, Foxk1, Foxk2, Foxm1, Foxn2, Foxn3, Foxn4, Foxo1, Foxo3, Foxo4, Foxo6, Foxp1, Foxp2, Foxp4, Foxq1, Foxr2, Foxred1, Foxred2, Foxs1, Fpgs, Fpgt, Fpr1,
Fra10ac1, Fras1, Frat1, Frat2, Frem1, Frem2, Frem3, Frg1, Frg2f1, Frmd3, Frmd4a, Frmd4b, Frmd5, Frmd6, Frmd8, Frmpd1, Frs2, Frs3, Fry, Fryl, Frzb, Fscn1, Fscn2, Fsd1, Fsd1l,
Fsip1, Fst, Fstl1, Fstl3, Fstl5, Fth1, Ftl1, Fto, Ftsj1, Ftsj3, Fubp1, Fubp3, Fuca1, Fuca2, Fundc1, Fundc2, Fuom, Furin, Fus, Fut1, Fut10, Fut4, Fut8, Fut9, Fuz,
Fv1, Fxn, Fxr1, Fxr2, Fxyd1, Fxyd2, Fxyd3, Fxyd5, Fxyd6, Fyb1, Fyco1, Fyn, Fyttd1, Fzd1, Fzd2, Fzd3, Fzd4, Fzd5, Fzd7, Fzd8, Fzr1, G2e3, G3bp1, G3bp2, G430095P16Rik,
G6pc2, G6pc3, G6pdx, Gaa, Gab1, Gab2, Gab3, Gabarap, Gabarapl1, Gabarapl2, Gabbr1, Gabpa, Gabpb1, Gabpb2, Gabra2, Gabrb1, Gabrb2, Gabrb3, Gabrd, Gabrg1, Gabrg2, Gabrg3, Gabrq, Gabrr2, Gad1,
Gad2, Gadd45a, Gadd45b, Gadd45g, Gak, Gal3st1, Gal3st4, Galc, Gale, Galk1, Galk2, Galm, Galns, Galnt1, Galnt10, Galnt11, Galnt12, Galnt13, Galnt14, Galnt15, Galnt17, Galnt18, Galnt2, Galnt3, Galnt4,
Galnt6, Galnt9, Galr3, Galt, Gamt, Gan, Ganab, Ganc, Gap43, Gapdh, Gapvd1, Gar1, Garem1, Garin1a, Garin5a, Garnl3, Garre1, Gars1, Gart, Gas2, Gas2l1, Gas2l2, Gas2l3, Gas6, Gas7,
Gask1b, Gast, Gata3os, Gata4, Gata5, Gata6, Gatad1, Gatad2a, Gatad2b, Gatb, Gatc, Gatd1, Gatd3a, Gatm, Gba1, Gba2, Gbe1, Gbf1, Gbgt1, Gbp10, Gbp4, Gbp5, Gbx1, Gc, Gca,
Gcat, Gcc1, Gcc2, Gcdh, Gcfc2, Gcg, Gcgr, Gch1, Gchfr, Gck, Gclc, Gclm, Gcm1, Gcn1, Gcnt1, Gcnt2, Gcsam, Gcsh, Gdap1, Gdap1l1, Gdap2, Gde1, Gdf1, Gdf10, Gdf11,
Gdf5, Gdf6, Gdf7, Gdf9, Gdi1, Gdi2, Gdnf, Gdpd1, Gdpd2, Gdpd4, Gdpd5, Gdpgp1, Gem, Gemin2, Gemin4, Gemin5, Gemin6, Gemin7, Gemin8, Gen1, Get1, Get3, Get4, Gfap, Gfer,
Gfi1b, Gfm1, Gfm2, Gfod1, Gfod2, Gfpt1, Gfpt2, Gfra1, Gfra2, Gfus, Gga1, Gga2, Gga3, Ggact, Ggct, Ggcx, Ggh, Ggn, Ggnbp1, Ggnbp2, Ggps1, Ggt5, Ggt6, Ggt7, Ggta1,
Gh, Ghdc, Ghitm, Ghr, Ghrh, Ghrl, Gid4, Gid8, Gigyf2, Gimap8, Gin1, Ginm1, Gins1, Gins2, Gins3, Gins4, Gipc1, Gipc2, Gipr, Git1, Git2, Gja3, Gja4, Gja5, Gjb3,
Gjc1, Gjd2, Gk, Gk2, Gk5, Gkap1, Gla, Glb1, Glb1l, Glb1l2, Glcci1, Glce, Gldn, Gle1, Gli1, Gli2, Gli3, Glipr1, Glipr1l1, Glipr1l2, Glipr2, Glis1, Glis2, Glis3, Glmn,
Glmp, Glo1, Glod4, Glp1r, Glp2r, Glra1, Glra3, Glrb, Glrp1, Glrx, Glrx2, Glrx3, Glrx5, Gls, Gls2, Glt1d1, Glt28d2, Glt6d1, Glt6d2, Glt8d1, Glt8d2, Gltp, Glud1, Glul, Glyat,
Glyctk, Glyr1, Gm10135, Gm10160, Gm10190, Gm10295, Gm10300, Gm10306, Gm10308, Gm10309, Gm10337, Gm10382, Gm10401, Gm1043, Gm10447, Gm10549, Gm10563, Gm10642, Gm10644, Gm10645, Gm10699, Gm10715, Gm10717, Gm10719, Gm10720,
Gm10722, Gm10762, Gm10778, Gm10782, Gm10803, Gm10840, Gm10845, Gm10912, Gm10941, Gm10961, Gm10964, Gm10974, Gm11032, Gm11042, Gm11060, Gm11084, Gm11146, Gm11168, Gm11175, Gm1123, Gm11437, Gm11444, Gm11627, Gm11733, Gm11992,
Gm12117, Gm12258, Gm12728, Gm12830, Gm13889, Gm14214, Gm14326, Gm14443, Gm14548, Gm1527, Gm15446, Gm15517, Gm1604b, Gm16253, Gm17078, Gm17175, Gm17349, Gm17402, Gm17428, Gm17455, Gm17482, Gm17490, Gm17606, Gm19345, Gm19426,
Gm1968, Gm20390, Gm20403, Gm20422, Gm20431, Gm20449, Gm20458, Gm20503, Gm20509, Gm20517, Gm20518, Gm20521, Gm20661, Gm20662, Gm20695, Gm20696, Gm20708, Gm20715, Gm21738, Gm2174, Gm21798, Gm21961, Gm21974, Gm21976, Gm21981,
Gm21985, Gm21992, Gm26566, Gm26620, Gm26897, Gm26920, Gm26938, Gm26965, Gm27021, Gm27029, Gm28036, Gm28038, Gm28042, Gm28043, Gm28044, Gm28051, Gm28305, Gm28539, Gm28557, Gm28778, Gm29133, Gm29394, Gm29427, Gm29609, Gm2a,
Gm3248, Gm3336, Gm3404, Gm3468, Gm3625, Gm3646, Gm37240, Gm3727, Gm37388, Gm3739, Gm37988, Gm4131, Gm42688, Gm42791, Gm42878, Gm42957, Gm43552, Gm43720, Gm43738, Gm44503, Gm4491, Gm4791, Gm4792, Gm4841, Gm49342,
Gm49486, Gm4952, Gm5082, Gm5113, Gm5148, Gm527, Gm5444, Gm5447, Gm5464, Gm5468, Gm5475, Gm5617, Gm5901, Gm6034, Gm6525, Gm6569, Gm6658, Gm7008, Gm7276, Gm7361, Gm8113, Gm8206, Gm826, Gm8439, Gm867,
Gm94, Gm973, Gm9776, Gm9837, Gm9903, Gm9918, Gm9922, Gm9925, Gm9936, Gm9945, Gm9955, Gm9956, Gm9958, Gm9978, Gm9996, Gmcl1, Gmds, Gmeb1, Gmeb2, Gmfb, Gmfg, Gmip, Gmnn, Gmppa, Gmppb,
Gmpr, Gmpr2, Gmps, Gna11, Gna12, Gna13, Gna15, Gnai1, Gnai2, Gnai3, Gnal, Gnao1, Gnaq, Gnas, Gnat1, Gnat2, Gnaz, Gnb1, Gnb1l, Gnb2, Gnb3, Gnb4, Gne, Gng10, Gng11,
Gng12, Gng13, Gng2, Gng4, Gng5, Gng7, Gng8, Gngt2, Gnl1, Gnl2, Gnl3, Gnl3l, Gnmt, Gnpat, Gnpda1, Gnpda2, Gnpnat1, Gnptab, Gnptg, Gns, Golga1, Golga2, Golga3, Golga4, Golga5,
Golga7, Golgb1, Golim4, Golm1, Golm2, Golph3, Golph3l, Golt1a, Golt1b, Gon7, Gopc, Gorab, Gorasp1, Gorasp2, Gosr1, Gosr2, Got1, Got1l1, Got2, Gp1bb, Gpaa1, Gpalpp1, Gpam, Gpank1, Gpat2,
Gpat3, Gpat4, Gpatch1, Gpatch11, Gpatch2, Gpatch2l, Gpatch3, Gpatch4, Gpatch8, Gpbar1, Gpbp1, Gpbp1l1, Gpc1, Gpc2, Gpc4, Gpc5, Gpc6, Gpcpd1, Gpd1l, Gpd2, Gper1, Gphn, Gphr, Gpi1, Gpkow,
Gpld1, Gpm6b, Gpn1, Gpn2, Gpn3, Gpr101, Gpr107, Gpr108, Gpr119, Gpr12, Gpr135, Gpr137, Gpr137c, Gpr146, Gpr149, Gpr15, Gpr152, Gpr153, Gpr155, Gpr156, Gpr157, Gpr160, Gpr162, Gpr165, Gpr17,
Gpr171, Gpr173, Gpr176, Gpr179, Gpr180, Gpr19, Gpr21, Gpr25, Gpr3, Gpr35, Gpr37, Gpr39, Gpr45, Gpr50, Gpr6, Gpr62, Gpr75, Gpr83, Gpr85, Gpr88, Gprasp1, Gprasp2, Gprasp3, Gprc5a, Gprc5b,
Gprc5c, Gprin1, Gprin2, Gprin3, Gps1, Gps2, Gpsm1, Gpsm2, Gpt, Gpt2, Gpx1, Gpx2, Gpx3, Gpx4, Gpx6, Gpx7, Gpx8, Gramd1a, Gramd1b, Gramd1c, Gramd2a, Gramd2b, Gramd4, Grb10, Grb14,
Grb2, Grb7, Grcc10, Greb1, Greb1l, Grem1, Grep1, Grhl1, Grhl2, Grhpr, Gria1, Gria2, Gria3, Grid2, Grid2ip, Grifin, Grik2, Grik3, Grik4, Grik5, Grin1, Grin2a, Grin2b, Grin2d, Grin3a,
Grin3b, Grina, Grip1, Grip2, Gripap1, Grk2, Grk3, Grk4, Grk5, Grk6, Grm1, Grm2, Grm3, Grm4, Grm8, Grn, Grp, Grpel1, Grpel2, Grsf1, Grtp1, Grwd1, Grxcr1, Gsap, Gsc2,
Gsdmd, Gsdme, Gse1, Gsk3a, Gsk3b, Gskip, Gsn, Gspt1, Gsr, Gss, Gsta4, Gsta5, Gstcd, Gstk1, Gstm1, Gstm4, Gstm5, Gstm6, Gsto1, Gsto2, Gstp1, Gstt1, Gstt2, Gstz1, Gsx1,
Gtf2a1, Gtf2a1l, Gtf2a2, Gtf2b, Gtf2e1, Gtf2e2, Gtf2f1, Gtf2f2, Gtf2h1, Gtf2h2, Gtf2h3, Gtf2h4, Gtf2h5, Gtf2i, Gtf2ird1, Gtf2ird2, Gtf3a, Gtf3c1, Gtf3c2, Gtf3c3, Gtf3c4, Gtf3c5, Gtf3c6, Gtpbp1, Gtpbp10,
Gtpbp2, Gtpbp3, Gtpbp4, Gtpbp6, Gtpbp8, Gtse1, Gtsf1, Gucd1, Gucy1a1, Gucy1b1, Gucy1b2, Gucy2c, Guf1, Guk1, Gulp1, Gusb, Gxylt1, Gxylt2, Gyg1, Gypa, Gys1, Gzf1, Gzmk, H13, H1f1,
H1f10, H1f2, H1f3, H1f4, H1f8, H2-Ab1, H2-DMb1, H2-DMb2, H2-Eb1, H2-K1, H2-M3, H2-Ob, H2-Q10, H2-Q4, H2-Q7, H2-T13, H2-T22, H2-T24, H2ac10, H2ac11, H2ac12, H2ac13, H2ac15, H2ac18, H2ac20,
H2ac21, H2ac22, H2ac23, H2ac25, H2ac4, H2ac6, H2ac7, H2ac8, H2aj, H2al1n, H2ax, H2az1, H2az2, H2bc12, H2bc14, H2bc18, H2bc21, H2bc22, H2bc27, H2bc3, H2bc4, H2bc7, H2bc9, H2bl1, H3-3a,
H3c1, H3c2, H4c1, H60b, H6pd, Habp4, Hacd2, Hacd3, Hacd4, Hace1, Hacl1, Hacl2, Hadh, Hadha, Hadhb, Hagh, Haghl, Hap1, Hapln1, Harbi1, Hars1, Hars2, Haspin, Hat1, Haus1,
Haus2, Haus3, Haus4, Haus5, Haus6, Haus7, Haus8, Hax1, Hbegf, Hbp1, Hbq1a, Hbq1b, Hbs1l, Hc, Hcar1, Hccs, Hcfc1, Hcfc1r1, Hcn2, Hcn3, Hcn4, Hcrt, Hcrtr1, Hcrtr2, Hdac1,
Hdac10, Hdac11, Hdac4, Hdac5, Hdac6, Hdac7, Hdac8, Hdac9, Hddc2, Hddc3, Hdgf, Hdgfl1, Hdgfl2, Hdhd2, Hdhd3, Hdhd5, Hdlbp, Heatr1, Heatr3, Heatr4, Heatr5a, Heatr5b, Heatr6, Heatr9, Hebp1,
Hebp2, Heca, Hectd1, Hectd2, Hectd3, Hectd4, Hecw1, Hecw2, Heg1, Helb, Hells, Helq, Helz, Hemk1, Hemk2, Hepacam2, Herc1, Herc2, Herc3, Herc4, Herpud1, Hes1, Hes5, Hes6, Hexa,
Hexb, Hexd, Hexim1, Hexim2, Hey2, Hfe, Hfm1, Hgd, Hgf, Hgfac, Hgh1, Hgs, Hgsnat, Hhat, Hhatl, Hhex, Hibadh, Hibch, Hic1, Hic2, Hid1, Hif1a, Hif1an, Hif3a, Higd2a,
Hikeshi, Hilpda, Hinfp, Hint1, Hint2, Hint3, Hip1, Hip1r, Hipk1, Hipk2, Hipk3, Hipk4, Hira, Hirip3, Hist1h2ap, Hivep1, Hivep3, Hjurp, Hk1, Hk2, Hkdc1, Hlcs, Hlf, Hltf, Hlx,
Hmbox1, Hmbs, Hmces, Hmcn1, Hmcn2, Hmg20a, Hmg20b, Hmga1, Hmga2, Hmgb1, Hmgb2, Hmgb3, Hmgcl, Hmgcll1, Hmgcr, Hmgcs1, Hmgn1, Hmgn2, Hmgn3, Hmgn5, Hmgxb3, Hmgxb4, Hmmr, Hmox1, Hmox2,
Hmx1, Hmx2, Hnf1b, Hnf4a, Hnrnpa0, Hnrnpa1, Hnrnpa2b1, Hnrnpa3, Hnrnpab, Hnrnpc, Hnrnpd, Hnrnpdl, Hnrnpf, Hnrnph1, Hnrnph2, Hnrnph3, Hnrnpk, Hnrnpl, Hnrnpll, Hnrnpm, Hnrnpr, Hnrnpu, Hnrnpul1, Hnrnpul2, Hoatz,
Hoga1, Homer1, Homer2, Homer3, Homez, Hook1, Hook2, Hook3, Hopx, Hoxa1, Hoxa10, Hoxa7, Hoxa9, Hoxb13, Hoxb4, Hoxb5, Hoxb7, Hoxb8, Hoxb9, Hoxc13, Hoxc5, Hoxc6, Hoxc8, Hoxd3, Hoxd9,
Hp1bp3, Hpca, Hpcal1, Hpcal4, Hpd, Hpdl, Hpf1, Hpgd, Hpgds, Hpn, Hprt1, Hps1, Hps3, Hps4, Hps5, Hps6, Hr, Hras, Hrct1, Hrh1, Hrh3, Hrk, Hrob, Hs1bp3, Hs2st1,
Hs3st1, Hs3st2, Hs3st3b1, Hs3st4, Hs3st5, Hs3st6, Hs6st1, Hs6st2, Hs6st3, Hsbp1, Hscb, Hsd11b1, Hsd17b10, Hsd17b11, Hsd17b12, Hsd17b14, Hsd17b2, Hsd17b4, Hsd17b7, Hsd17b8, Hsd3b7, Hsdl1, Hsdl2, Hsf1, Hsf2,
Hsf2bp, Hsf3, Hsf4, Hsp90aa1, Hsp90ab1, Hsp90b1, Hspa12a, Hspa13, Hspa14, Hspa1a, Hspa1b, Hspa1l, Hspa2, Hspa4, Hspa4l, Hspa5, Hspa8, Hspa9, Hspb2, Hspb6, Hspb7, Hspbap1, Hspbp1, Hspd1, Hspe1,
Hspg2, Hsph1, Htatsf1, Htr1b, Htr1f, Htr2b, Htr2c, Htr3b, Htr5a, Htr6, Htr7, Htra1, Htra2, Htra3, Htra4, Hunk, Hus1, Huwe1, Hvcn1, Hyal1, Hyal2, Hyal3, Hycc1, Hycc2, Hydin,
Hyi, Hyls1, Hyou1, Hypk, Iah1, Iapp, Iars1, Iars2, Iba57, Ibtk, Ica1, Ica1l, Icam1, Icam5, Ice1, Ice2, Icmt, Icosl, Id2, Id3, Id4, Ide, Idh1, Idh2, Idh3a,
Idh3b, Idh3g, Idi1, Idnk, Ido2, Ids, Idua, Ier2, Ier3, Ier3ip1, Ier5, Ier5l, Iffo1, Iffo2, Ifi207, Ifi211, Ifi213, Ifi27, Ifi30, Ifi35, Ifi44l, Ifih1, Ifit1, Ifit1bl2, Ifit2,
Ifitm1, Ifna12, Ifnar1, Ifnar2, Ifnb1, Ifne, Ifngr1, Ifrd1, Ifrd2, Ift122, Ift140, Ift172, Ift20, Ift22, Ift25, Ift27, Ift38, Ift43, Ift46, Ift52, Ift54, Ift56, Ift57, Ift70a1, Ift70a2,
Ift70b, Ift74, Ift80, Ift81, Ift88, Iftap, Igbp1, Igbp1b, Igdcc4, Igf1, Igf2, Igf2bp2, Igf2bp3, Igfbp2, Igfbp3, Igfbp4, Igfbp5, Igflr1, Ighmbp2, Ighv1-84, Igkv12-38, Igkv17-121, Igkv17-127, Igkv8-30, Iglon5,
Igsf1, Igsf10, Igsf11, Igsf3, Igsf8, Igsf9, Igsf9b, Igtp, Ik, Ikbip, Ikbkb, Ikbke, Ikbkg, Ikzf2, Ikzf3, Ikzf4, Ikzf5, Il10ra, Il11, Il12a, Il13ra1, Il15ra, Il16, Il17a, Il17c,
Il17ra, Il17rb, Il17rc, Il17rd, Il18bp, Il1r1, Il1r2, Il1rap, Il1rapl2, Il1rl2, Il20ra, Il20rb, Il21, Il21r, Il22ra1, Il24, Il27ra, Il31, Il33, Il3ra, Il4i1, Il4ra, Il5, Il6, Il6ra,
Il6st, Il7, Il9, Ildr1, Ilf2, Ilf3, Ilk, Ilkap, Ilrun, Immp1l, Immp2l, Immt, Imp3, Imp4, Impa1, Impact, Impdh1, Impdh2, Impg2, Ina, Inafm1, Inafm2, Inava, Inca1, Incenp,
Inf2, Ing1, Ing2, Ing3, Ing4, Ing5, Inha, Inhbb, Inhca, Inip, Inka1, Inka2, Ino80, Ino80b, Ino80c, Ino80d, Ino80e, Inpp1, Inpp4a, Inpp4b, Inpp5a, Inpp5b, Inpp5d, Inpp5e, Inpp5f,
Inpp5j, Inpp5k, Inppl1, Ins1, Ins2, Insc, Insig1, Insig2, Insr, Insrr, Insyn1, Insyn2a, Ints1, Ints10, Ints11, Ints12, Ints13, Ints14, Ints2, Ints3, Ints4, Ints5, Ints6, Ints6l, Ints7,
Ints8, Ints9, Intu, Invs, Ip6k1, Ip6k2, Ipmk, Ipo11, Ipo13, Ipo4, Ipo5, Ipo7, Ipo8, Ipo9, Ipp, Ippk, Iqank1, Iqcb1, Iqcc, Iqce, Iqcf3, Iqcf5, Iqcg, Iqch, Iqck,
Iqcm, Iqgap1, Iqgap2, Iqgap3, Iqsec1, Iqsec3, Iqub, Irag2, Irak1, Irak2, Irak3, Irak4, Ireb2, Irf1, Irf2, Irf2bp1, Irf2bp2, Irf3, Irf5, Irf6, Irf7, Irf8, Irf9, Irgm2, Irgq,
Irs1, Irs2, Irs3, Irs4, Irx2, Irx3, Irx4, Irx6, Isca1, Isca2, Iscu, Isg20, Isg20l2, Isl1, Isl2, Islr, Islr2, Ism1, Ism2, Isoc1, Isoc2a, Ist1, Isy1, Isyna1, Itch,
Itfg1, Itfg2, Itga10, Itga2b, Itga3, Itga5, Itga6, Itga7, Itga8, Itgad, Itgal, Itgam, Itgav, Itgb1, Itgb1bp1, Itgb2l, Itgb3bp, Itgb4, Itgb5, Itgb6, Itgb7, Itgb8, Itgbl1, Itih1, Itih4,
Itm2b, Itm2c, Itpa, Itpk1, Itpka, Itpkb, Itpkc, Itpr1, Itpr3, Itprid1, Itprid2, Itprip, Itsn1, Ivd, Ivns1abp, Iws1, Izumo1, Izumo4, Jade1, Jade2, Jag1, Jagn1, Jak1, Jak2, Jak3,
Jakmip1, Jakmip2, Jakmip3, Jam2, Jam3, Jarid2, Jazf1, Jcad, Jdp2, Jhy, Jkamp, Jmjd1c, Jmjd4, Jmjd6, Jmjd7, Jmjd8, Jmy, Josd1, Josd2, Jph1, Jph3, Jph4, Jpt1, Jpt2, Jrk,
Jsrp1, Jtb, Jun, Junb, Jup, Kalrn, Kank1, Kank2, Kansl1, Kansl1l, Kansl2, Kansl3, Kantr, Kars1, Kash5, Kat14, Kat2a, Kat2b, Kat5, Kat6a, Kat6b, Kat7, Kat8, Katna1, Katnal1,
Katnb1, Katnbl1, Katnip, Kazald1, Kazn, Kbtbd11, Kbtbd12, Kbtbd2, Kbtbd3, Kbtbd4, Kbtbd6, Kbtbd7, Kbtbd8, Kcmf1, Kcna1, Kcna2, Kcna3, Kcna4, Kcna5, Kcna6, Kcna7, Kcnab1, Kcnab2, Kcnab3, Kcnb1,
Kcnb2, Kcnc1, Kcnc2, Kcnc3, Kcnc4, Kcnd2, Kcnd3, Kcne1, Kcne3, Kcng1, Kcnh1, Kcnh2, Kcnh3, Kcnh4, Kcnh5, Kcnh6, Kcnh7, Kcnh8, Kcnip1, Kcnip2, Kcnip3, Kcnip4, Kcnj10, Kcnj11, Kcnj12,
Kcnj16, Kcnj2, Kcnj3, Kcnj4, Kcnj5, Kcnj6, Kcnj9, Kcnk1, Kcnk10, Kcnk12, Kcnk13, Kcnk18, Kcnk2, Kcnk3, Kcnk5, Kcnk9, Kcnma1, Kcnmb1, Kcnmb2, Kcnmb4, Kcnn1, Kcnn2, Kcnn3, Kcnq2, Kcnq3,
Kcnq4, Kcnrg, Kcns2, Kcns3, Kcnt1, Kcnt2, Kcnu1, Kcnv1, Kcp, Kctd1, Kctd10, Kctd11, Kctd12, Kctd14, Kctd15, Kctd17, Kctd18, Kctd19, Kctd2, Kctd20, Kctd21, Kctd3, Kctd5, Kctd6, Kctd7,
Kctd8, Kctd9, Kdelr1, Kdelr2, Kdelr3, Kdf1, Kdg4, Kdm1a, Kdm1b, Kdm2b, Kdm3a, Kdm3b, Kdm4a, Kdm4b, Kdm4c, Kdm4d, Kdm5a, Kdm5b, Kdm5c, Kdm6a, Kdm6b, Kdm7a, Kdm8, Kdr, Kdsr,
Keap1, Khdc1a, Khdc1c, Khdc3, Khdc4, Khdrbs1, Khdrbs2, Khk, Khnyn, Khsrp, Kiaa0100, Kiaa0895, Kiaa1522, Kidins220, Kif11, Kif12, Kif13a, Kif13b, Kif14, Kif15, Kif16b, Kif17, Kif18a, Kif18b, Kif19a,
Kif1a, Kif1b, Kif1c, Kif20a, Kif20b, Kif21b, Kif22, Kif23, Kif24, Kif26a, Kif26b, Kif2a, Kif2c, Kif3a, Kif3b, Kif3c, Kif4, Kif5b, Kif5c, Kif6, Kif7, Kif9, Kifap3, Kifbp, Kifc1,
Kifc2, Kifc3, Kifc5b, Kin, Kir3dl2, Kirrel1, Kirrel2, Kirrel3, Kiss1, Kiss1r, Kit, Kitl, Kiz, Klb, Klc1, Klc2, Klc3, Klc4, Klf10, Klf11, Klf13, Klf14, Klf15, Klf16, Klf17,
Klf2, Klf3, Klf4, Klf5, Klf7, Klf8, Klf9, Klhdc1, Klhdc10, Klhdc2, Klhdc3, Klhdc4, Klhdc7a, Klhdc7b, Klhdc8a, Klhdc8b, Klhdc9, Klhl10, Klhl11, Klhl12, Klhl13, Klhl14, Klhl15, Klhl17, Klhl18,
Klhl2, Klhl20, Klhl21, Klhl22, Klhl23, Klhl24, Klhl25, Klhl26, Klhl28, Klhl29, Klhl3, Klhl32, Klhl34, Klhl35, Klhl36, Klhl38, Klhl4, Klhl41, Klhl42, Klhl7, Klhl8, Klhl9, Klk1, Klk1b22, Klk1b27,
Klk1b8, Klk1b9, Klk8, Klkb1, Klra5, Klrb1a, Klrb1b, Klrb1c, Klrg1, Klrg2, Klrk1, Kmt2a, Kmt2b, Kmt2d, Kmt2e, Kmt5a, Kmt5b, Kmt5c, Kncn, Knl1, Knop1, Knstrn, Kntc1, Kplce, Kpna1,
Kpna2, Kpna3, Kpna4, Kpna6, Kpna7, Kpnb1, Kptn, Krabd3, Kras, Krcc1, Kremen1, Kri1, Krit1, Krr1, Krt13, Krt15, Krt16, Krt17, Krt2, Krt20, Krt222, Krt33a, Krt33b, Krt39, Krt40,
Krt7, Krt73, Krt77, Krt8, Krt80, Krt90, Krtap10-21, Krtap10-29, Krtap13-20, Krtap13-21, Krtap14, Krtap15-1, Krtap17-1, Krtap2-22, Krtap20-2, Krtap20-21, Krtap20-22, Krtap20-24, Krtap24-1, Krtap4-7, Krtap5-21, Krtap5-3, Krtap5-5, Krtap6-3, Krtap8-1,
Krtap9-22, Krtcap2, Krtcap3, Krtdap, Ksr1, Ksr2, Kti12, Ktn1, Kxd1, Ky, Kyat1, Kyat3, L1cam, L2hgdh, L3hypdh, L3mbtl1, L3mbtl2, L3mbtl3, L3mbtl4, Lacc1, Lactb, Lactb2, Lag3, Lage3, Lalba,
Lama1, Lama2, Lama3, Lamb2, Lamb3, Lamc1, Lamc2, Lamc3, Lamp1, Lamp2, Lamp5, Lamtor1, Lamtor2, Lamtor3, Lamtor4, Lamtor5, Lancl2, Lancl3, Lao1, Lap3, Laptm4a, Laptm4b, Large1, Large2, Larp1,
Larp1b, Larp4, Larp4b, Larp6, Larp7, Lars1, Lars2, Las1l, Lasp1, Lats1, Lats2, Layn, Lbh, Lbhd1, Lbp, Lbr, Lbx1, Lca5, Lca5l, Lcat, Lce1j, Lck, Lclat1, Lcmt1, Lcmt2,
Lcn2, Lcn5, Lcn6, Lcor, Lcorl, Lcp1, Lcp2, Lctl, Ldaf1, Ldb1, Ldb2, Ldb3, Ldha, Ldhb, Ldhd, Ldlr, Ldlrad2, Ldlrad3, Ldlrad4, Ldlrap1, Lekr1, Lemd1, Lemd2, Lemd3, Leng8,
Leng9, Leo1, Lepr, Leprot, Letm1, Letm2, Letmd1, Lfng, Lgals12, Lgals3, Lgals3bp, Lgals4, Lgals7, Lgals8, Lgalsl, Lgi1, Lgi2, Lgi3, Lgi4, Lgr5, Lgr6, Lhcgr, Lhfpl2, Lhfpl3, Lhfpl4,
Lhfpl5, Lhfpl6, Lhfpl7, Lhpp, Lhx1, Lhx2, Lhx4, Lhx6, Lhx9, Lias, Liat1, Lif, Lifr, Lig1, Lig3, Lig4, Lilra6, Lima1, Limch1, Limd1, Limd2, Limk1, Limk2, Lims1, Lims2,
Lin37, Lin52, Lin54, Lin7b, Lin7c, Lin9, Lingo1, Lingo2, Lins1, Lipa, Lipe, Lipg, Lipt1, Lipt2, Litaf, Lix1, Lix1l, Lkaaear1, Llgl1, Llgl2, Llph, Lman1, Lman2, Lman2l, Lmbr1,
Lmbr1l, Lmbrd1, Lmbrd2, Lmcd1, Lmf1, Lmf2, Lmln, Lmna, Lmnb1, Lmnb2, Lmntd1, Lmntd2, Lmo1, Lmo2, Lmo3, Lmo4, Lmo7, Lmtk2, Lmtk3, Lmx1a, Lnpep, Lnpk, Lnx1, Lnx2, Lonp1,
Lonp2, Lonrf1, Lonrf2, Lonrf3, Loxhd1, Loxl3, Lpar1, Lpar2, Lpar3, Lpar4, Lpcat1, Lpcat2, Lpcat3, Lpcat4, Lpgat1, Lpin1, Lpin2, Lpin3, Lpo, Lpp, Lrat, Lratd1, Lratd2, Lrba, Lrch1,
Lrch3, Lrch4, Lrfn1, Lrfn2, Lrfn3, Lrfn4, Lrfn5, Lrguk, Lrif1, Lrig1, Lrig2, Lrmda, Lrp1, Lrp10, Lrp11, Lrp12, Lrp1b, Lrp2bp, Lrp3, Lrp6, Lrp8, Lrpap1, Lrpprc, Lrr1, Lrrc1,
Lrrc10b, Lrrc14, Lrrc14b, Lrrc15, Lrrc17, Lrrc18, Lrrc2, Lrrc20, Lrrc23, Lrrc24, Lrrc26, Lrrc27, Lrrc28, Lrrc34, Lrrc36, Lrrc37, Lrrc37a, Lrrc3b, Lrrc3c, Lrrc40, Lrrc41, Lrrc42, Lrrc43, Lrrc45, Lrrc46,
Lrrc47, Lrrc49, Lrrc4b, Lrrc4c, Lrrc51, Lrrc55, Lrrc56, Lrrc57, Lrrc58, Lrrc59, Lrrc61, Lrrc63, Lrrc7, Lrrc71, Lrrc73, Lrrc74a, Lrrc74b, Lrrc75a, Lrrc78, Lrrc8a, Lrrc8b, Lrrc8c, Lrrc8d, Lrrc9, Lrrcc1,
Lrrfip1, Lrrfip2, Lrriq1, Lrriq3, Lrriq4, Lrrk1, Lrrk2, Lrrn1, Lrrn2, Lrrn3, Lrrtm1, Lrrtm3, Lrsam1, Lrtm2, Lrwd1, Lsamp, Lsg1, Lsm1, Lsm10, Lsm11, Lsm12, Lsm14a, Lsm14b, Lsm2, Lsm3,
Lsm4, Lsm5, Lsm6, Lsm7, Lsm8, Lsmem1, Lsp1, Lsr, Lss, Lta4h, Ltbp1, Ltbp2, Ltbp4, Ltbr, Ltf, Ltk, Ltn1, LTO1, Ltv1, Luc7l, Luc7l2, Luc7l3, Lurap1, Lurap1l, Luzp1,
Luzp2, Lxn, Ly6e, Ly6g, Ly6g5b, Ly6g6c, Ly6g6f, Ly6h, Ly6i, Ly75, Lyar, Lyl1, Lyn, Lynx1, Lypd1, Lypd5, Lypd6, Lypla1, Lypla2, Lyplal1, Lyrm1, Lyrm2, Lyrm4, Lyrm7, Lyrm9,
Lyset, Lysmd1, Lysmd2, Lysmd3, Lysmd4, Lyst, Lyzl4, Lyzl6, Lzic, Lztfl1, Lztr1, Lzts1, Lzts2, Lzts3, M1ap, M6pr, Mab21l3, Mab21l4, Macf1, Macir, Maco1, Macrod1, Macrod2, Macroh2a1, Macroh2a2,
Mad1l1, Mad2l1, Mad2l1bp, Mad2l2, Madcam1, Madd, Maea, Maf, Maf1, Mafa, Mafb, Maff, Mafg, Mafk, Mag, Magea2, Mageb3, Maged1, Maged2, Magee1, Mageh1, Magi1, Magi2, Magi3, Magoh,
Magohb, Magt1, Maip1, Mak, Mak16, Mal, Malrd1, Malsu1, Malt1, Maml1, Maml3, Mamld1, Mamstr, Man1a, Man1b1, Man1c1, Man2a1, Man2a2, Man2b1, Man2b2, Man2c1, Manba, Manbal, Maneal, Manf,
Mansc1, Maoa, Map10, Map1a, Map1b, Map1lc3a, Map1lc3b, Map2, Map2k1, Map2k2, Map2k3, Map2k4, Map2k5, Map2k6, Map2k7, Map3k1, Map3k10, Map3k11, Map3k12, Map3k14, Map3k15, Map3k2, Map3k20, Map3k21, Map3k3,
Map3k4, Map3k5, Map3k6, Map3k7, Map3k7cl, Map3k8, Map3k9, Map4, Map4k1, Map4k2, Map4k3, Map4k4, Map4k5, Map6, Map6d1, Map7, Map7d1, Map7d2, Map9, Mapda, Mapk1, Mapk10, Mapk11, Mapk12, Mapk13,
Mapk14, Mapk15, Mapk1ip1, Mapk1ip1l, Mapk3, Mapk4, Mapk6, Mapk7, Mapk8, Mapk8ip2, Mapk8ip3, Mapk9, Mapkap1, Mapkapk2, Mapkapk3, Mapkapk5, Mapkbp1, Mapre1, Mapre2, Mapre3, Mapt, Marchf1, Marchf10, Marchf11, Marchf2,
Marchf3, Marchf4, Marchf5, Marchf6, Marchf7, Marchf8, Marchf9, Marcks, Marcksl1, Marf1, Mark1, Mark2, Mark3, Mars1, Mars2, Marveld2, Maskbp3, Mast1, Mast2, Mast3, Mast4, Mastl, Mat1a, Mat2a, Mat2b,
Matcap1, Matk, Matn2, Matn3, Matn4, Matr3, Mau2, Mavs, Max, Mb, Mbd2, Mbd3, Mbd4, Mbd5, Mbd6, Mbip, Mblac1, Mblac2, Mbnl1, Mbnl2, Mbnl3, Mboat1, Mboat2, Mboat4, Mboat7,
Mbp, Mbtd1, Mbtps1, Mbtps2, Mc1r, Mc3r, Mc4r, Mc5r, Mcam, Mcat, Mcc, Mccc1, Mccc2, Mcee, Mcf2, Mcf2l, Mcfd2, Mcl1, Mcm10, Mcm2, Mcm3, Mcm3ap, Mcm4, Mcm6, Mcm7,
Mcm8, Mcmbp, Mcmdc2, Mcoln1, Mcoln2, Mcph1, Mcrip1, Mcrip2, Mcrs1, Mctp1, Mctp2, Mcts1, Mcts2, Mcu, Mcub, Mcur1, Mdc1, Mdfi, Mdfic, Mdga1, Mdga2, Mdh1, Mdh1b, Mdh2, Mdm2,
Mdm4, Mdn1, Mdp1, Me2, Me3, Mea1, Meaf6, Meak7, Mecom, Mecp2, Mecr, Med1, Med10, Med12, Med12l, Med13, Med13l, Med14, Med15, Med16, Med17, Med18, Med19, Med20, Med21,
Med22, Med24, Med25, Med26, Med27, Med28, Med29, Med30, Med31, Med4, Med6, Med7, Med8, Med9, Medag, Mef2a, Mef2b, Mef2c, Mef2d, Megf10, Megf11, Megf8, Megf9, Mei4, Meig1,
Meikin, Meioc, Meis1, Meis2, Meis3, Melk, Meltf, Memo1, Men1, Meox2, Mepce, Mertk, Mesd, Mest, Met, Metap1, Metap1d, Metap2, Methig1, Metrn, Metrnl, Mettl1, Mettl13, Mettl14, Mettl15,
Mettl16, Mettl17, Mettl18, Mettl2, Mettl21a, Mettl21e, Mettl22, Mettl23, Mettl24, Mettl25, Mettl25b, Mettl26, Mettl27, Mettl28, Mettl3, Mettl4, Mettl5, Mettl6, Mettl8, Mettl9, Mex3a, Mex3b, Mex3c, Mex3d, Mfap1a,
Mfap1b, Mfap2, Mfap3, Mfap3l, Mfap5, Mff, Mfhas1, Mfn1, Mfn2, Mfng, Mfsd1, Mfsd11, Mfsd12, Mfsd2a, Mfsd2b, Mfsd6, Mfsd6l, Mfsd8, Mga, Mgam, Mgarp, Mgat1, Mgat2, Mgat4a, Mgat4b,
Mgat4c, Mgat4d, Mgat5, Mgat5b, Mgl2, Mgll, Mgme1, Mgrn1, Mgst1, Mgst3, Mia2, Mia3, Mib1, Mib2, Mical1, Mical2, Micall1, Micall2, Micos10, Micos13, Micu1, Micu2, Mid1, Mid1ip1, Mid2
